Organism: Danio rerio
Source: Alliance of Genome Resources disease annotations
Evidence codes: IEA electronic annotation

Associated genes (1):
- ttr (transthyretin (prealbumin, amyloidosis type I)): implicated via orthology, IEA based on TTR (Hsa)

Disease: dystransthyretinemic hyperthyroxinemia
A hyperthyroxinemia that is characterized by an increased affinity for thyroxine (T4) by transthyretin in clinically euthyroid individuals and that has material basis in heterozygous mutation in the TTR gene on chromosome 18q12.
Identifier: DOID:0080219
Synonyms: DTTRH; dysprealbuminemic hyperthyroxinemia; dystransthyretinemic euthyroidal hyperthyroxinemia; euthryroidal hyperthyroxinemia 2
Parent terms: is a autosomal dominant disease; is a hyperthyroxinemia
